microRNA set: histone H2A acetyltransferase activity (GO:0043998)
Species: Homo sapiens
Database: miEAA, GO Annotations indirect mature

microRNAs (40):
hsa-let-7b-5p, hsa-miR-1277-5p, hsa-miR-190a-3p, hsa-miR-1972, hsa-miR-26b-5p, hsa-miR-29a-3p, hsa-miR-29b-3p, hsa-miR-29c-3p, hsa-miR-3064-5p, hsa-miR-3065-3p, hsa-miR-3074-3p, hsa-miR-3133, hsa-miR-3150b-3p, hsa-miR-3617-3p, hsa-miR-378a-5p, hsa-miR-383-3p, hsa-miR-4424, hsa-miR-4438, hsa-miR-4446-3p, hsa-miR-4492, hsa-miR-4496, hsa-miR-4498, hsa-miR-4653-3p, hsa-miR-4662a-3p, hsa-miR-4717-5p,
hsa-miR-4721, hsa-miR-4784, hsa-miR-5001-5p, hsa-miR-5011-5p, hsa-miR-551b-5p, hsa-miR-561-5p, hsa-miR-606, hsa-miR-6504-3p, hsa-miR-6504-5p, hsa-miR-6514-5p, hsa-miR-6830-5p, hsa-miR-6847-5p, hsa-miR-7151-3p, hsa-miR-762, hsa-miR-766-3p
